# inorganic cation import across plasma membrane

Organism: Macaca mulatta
Source: Gene Ontology annotations
Aspect: biological process
Evidence codes: IBA biological aspect of ancestor; IEA electronic annotation

The directed movement of inorganic cations from outside of a cell, across the plasma membrane and into the cytosol.

Genes annotated directly (3):
- NALF1 (NALCN channel auxiliary factor 1): involved in, IBA; IEA
- NALF2 (NALCN channel auxiliary factor 2): involved in, IBA
- SLC12A2 (solute carrier family 12 member 2): involved in, IEA

Further genes annotated to more specific terms (78):
- SLC39A12 (solute carrier family 39 member 12)
- CACNA1E (calcium voltage-gated channel subunit alpha1 E)
- SLC8A1 (solute carrier family 8 member A1)
- SCNN1G (sodium channel epithelial 1 subunit gamma)
- KCNJ15 (potassium inwardly rectifying channel subfamily J member 15)
- MRPS6 (mitochondrial ribosomal protein S6)
- KCNJ6 (potassium inwardly rectifying channel subfamily J member 6)
- KCNJ14 (potassium inwardly rectifying channel subfamily J member 14)
- KCNJ9 (potassium inwardly rectifying channel subfamily J member 9)
- ATP4B (ATPase H+/K+ transporting subunit beta)
- SLC9A4 (solute carrier family 9 member A4)
- ATP1B2 (ATPase Na+/K+ transporting subunit beta 2)
- SLC9A3 (solute carrier family 9 member A3)
- CACNA1F (calcium voltage-gated channel subunit alpha1 F)
- SCNN1B (sodium channel epithelial 1 subunit beta)
- KCNJ4 (potassium inwardly rectifying channel subfamily J member 4)
- SLC39A14 (solute carrier family 39 member 14)
- KCNJ13 (potassium inwardly rectifying channel subfamily J member 13)
- SLC9A5 (solute carrier family 9 member A5)
- KCNJ10 (potassium inwardly rectifying channel subfamily J member 10)
- SLC39A8 (solute carrier family 39 member 8)
- SLC9C2 (solute carrier family 9 member C2 (putative))
- KCNJ11 (potassium inwardly rectifying channel subfamily J member 11)
- KCNH2 (potassium voltage-gated channel subfamily H member 2)
- HCN4 (hyperpolarization activated cyclic nucleotide gated potassium channel 4)
- SLC24A2 (solute carrier family 24 member 2)
- SLC39A11 (solute carrier family 39 member 11)
- TRPM1 (transient receptor potential cation channel subfamily M member 1)
- TRPV5 (transient receptor potential cation channel subfamily V member 5)
- SLC9A7 (solute carrier family 9 member A7)
- TRPV1 (transient receptor potential cation channel subfamily V member 1)
- ATP1B3 (ATPase Na+/K+ transporting subunit beta 3)
- SLC9A2 (solute carrier family 9 member A2)
- SLC39A1 (solute carrier family 39 member 1)
- ATP1A4 (ATPase Na+/K+ transporting subunit alpha 4)
- ATP1B1 (ATPase Na+/K+ transporting subunit beta 1)
- KCNK9 (potassium two pore domain channel subfamily K member 9)
- SLC39A6 (solute carrier family 39 member 6)
- SLC39A4 (solute carrier family 39 member 4)
- KCNJ16 (potassium inwardly rectifying channel subfamily J member 16)
- CACNA1S (calcium voltage-gated channel subunit alpha1 S)
- TRPV6 (transient receptor potential cation channel subfamily V member 6)
- SLC12A7 (solute carrier family 12 member 7)
- SLC9A1 (solute carrier family 9 member A1)
- SLC6A1 (solute carrier family 6 member 1)
- KCNJ5 (potassium inwardly rectifying channel subfamily J member 5)
- CACNA1B (calcium voltage-gated channel subunit alpha1 B)
- ATP4A (ATPase H+/K+ transporting subunit alpha)
- HCN2 (hyperpolarization activated cyclic nucleotide gated potassium and sodium channel 2)
- TRPV4 (transient receptor potential cation channel subfamily V member 4)
- SLC5A1 (solute carrier family 5 member 1)
- SLC39A2 (solute carrier family 39 member 2)
- KCNJ2 (potassium inwardly rectifying channel subfamily J member 2)
- CACNA1A (calcium voltage-gated channel subunit alpha1 A)
- SLC12A6 (solute carrier family 12 member 6)
- SLC9C1 (solute carrier family 9 member C1)
- TRPV2 (transient receptor potential cation channel subfamily V member 2)
- CACNA1C (calcium voltage-gated channel subunit alpha1 C)
- SLC9A6 (solute carrier family 9 member A6)
- KCNJ1 (potassium inwardly rectifying channel subfamily J member 1)
- KCNJ8 (potassium inwardly rectifying channel subfamily J member 8)
- KCNQ1 (potassium voltage-gated channel subfamily Q member 1)
- KCNJ12 (potassium inwardly rectifying channel subfamily J member 12)
- SLC39A5 (solute carrier family 39 member 5)
- ATP1A3 (ATPase Na+/K+ transporting subunit alpha 3)
- ATP12A (ATPase H+/K+ transporting non-gastric alpha2 subunit)
- SLC24A4 (solute carrier family 24 member 4)
- SCNN1A (sodium channel epithelial 1 subunit alpha)
- TRPV3 (transient receptor potential cation channel subfamily V member 3)
- SLC9A9 (solute carrier family 9 member A9)
- SLC39A3 (solute carrier family 39 member 3)
- SLC5A2 (solute carrier family 5 member 2)
- TRPM4 (transient receptor potential cation channel subfamily M member 4)
- CACNA1D (calcium voltage-gated channel subunit alpha1 D)
- SLC39A10 (solute carrier family 39 member 10)
- KCNJ3 (potassium inwardly rectifying channel subfamily J member 3)
- ATP1A1 (ATPase Na+/K+ transporting subunit alpha 1)
- SCNN1D (sodium channel epithelial 1 subunit delta)

Identifier: GO:0098659
Synonyms: inorganic cation import into cell
Parent terms: is a inorganic ion import across plasma membrane
Child terms with annotated genes: zinc ion import across plasma membrane (11); calcium ion import across plasma membrane (16); iron ion import across plasma membrane (1); sodium ion import across plasma membrane (21); potassium ion import across plasma membrane (32)
